Organism: Danio rerio
Source: Gene Ontology annotations
Aspect: biological process
Evidence codes: IMP mutant phenotype

Genes annotated directly (2):
- sox2 (SRY-box transcription factor 2): acts upstream of or within, IMP PMID:29355522
- sox3 (SRY-box transcription factor 3): acts upstream of or within, IMP PMID:29355522

GO term: otic placode development
The process whose specific outcome is the progression of an otic placode over time, from its formation to the mature structure.
Identifier: GO:1905040
Synonyms: placoda otica development
Parent terms: is a ectodermal placode development
